Organism: Mus musculus
Source: Enrichr library Allen Brain Atlas
Set type: genes expressed above or below the brain average in a brain structure
Resource: http://www.brain-map.org/

Up-regulated or higher (301):
Nid1, Rps27l, Pkhd1l1, Pex12, Ankrd53, Slc6a12, Slc22a8, Adam20, Arhgap5, P2rx1, Or6f1, Fcer2a, Fam180a, Or1m1, Hdx, Itgb7, Kctd19, Nxnl2, Prps1l1, Mis18bp1, Pold1, Lrig3, Neu4, Grtp1, Ackr5,
Fat4, Abca9, Clec12a, Tyw1, Neurod4, Otud6a, Pign, Mmp27, Med1, Nrl, Mill2, Ca3, Rnase10, Stk33, Cd300a, Lct, Fscn3, Prf1, CTRB2, Septin12, Cd14, Il2ra, S100a6, Sun5, ZNF35,
Abca12, CHST6, Spint4, Cdh16, C10ORF11, Unc45b, Tnfsf15, Rnase12, C12ORF57, OR3A3, Cnga1, Cpb2, Rnf111, Lgals4, C1ORF185, Il1rl1, Tnfsf4, Ikzf4, Pask, Plag1, Cnot6, Bgn, Hpse, Ifi35, Ltbp4,
Cyb5r2, OR1L6, Zic3, Grn, Arhgap28, Capn13, Mocs3, Itih2, Gpr141, Mad2l1, Prkag3, Xdh, Pygl, Aebp1, Top2a, Spint1, Commd1, Prg2, Catsperb, Tspan8, Aldh1a2, Lrrc19, Wnt5b, Micall2, Il13ra2,
Lipk, CYP2C9, Rnase9, Actl9, Ovca2, Col13a1, Ly6g6d, Xrcc3, Card11, Tchhl1, Samm50, Stoml3, Ube2l6, C16ORF70, Bmp2, Serpina12, Edn1, Calcrl, Rab33a, Mtnr1b, Mad2l1bp, Naa30, Chd1, Lrp4, Cdh19,
Sema3f, Parp12, Txndc8, Gldn, Pigv, Csf2ra, Slain2, Rnase11, Hp, Cpa4, Mmp21, Caprin2, Nt5c2, Fhit, Fignl1, Fcgrt, C12ORF56, Dok2, Ap1s3, Arhgap6, Btc, Pdcd1, Triml1, Ugt3a1, Slc26a11,
Piwil4, Casp4, Atp13a5, Arsi, Ca9, Sgk2, Katna1, Col1a1, Mei4, KIAA1751, Mst1, Rhoh, Mrrf, Fpr2, Thbs2, Col1a2, Abcg8, Rpe65, Mylk, Zkscan17, Gpr65, Il18r1, Fn1, Fitm1, Prpf4,
Slc6a13, Vamp7, Cavin1, P4hb, Colec12, Shbg, Fancc, KIF4A, Magee2, Nr1h3, Nemp2, Fam151b, Rorc, Serpinb13, Itga11, Knl1, Rwdd4a, Il1rl2, Mrc1, Zfp711, Pnma3, Dcaf6, Pfn4, Laptm4a, Tlr2,
Lat, Snx4, Gramd2a, Anapc16, Serpinh1, C11ORF94, Col4a6, Parp10, Or13a1, Vtn, Ldlrap1, Amn, Dkk1, Tifa, Slc12a7, Dclre1c, CYP4F22, Spo11, Khnyn, OR8H1, Pias2, Nat8, C4ORF36, Krt36, Efna2,
Rpp40, Dpys, Arhgap30, Cel, Reg4, Tmem240, Slc38a11, Angpt4, Mos, Dpy19l4, Txndc2, Lyg1, Tmem64, Bcas1, Vezf1, Diaph3, Notch3, Spata22, Ucp1, Gata4, Tll1, Foxd1, Endog, Caps2, Zfp36,
ZNF595, Samd11, Ednra, Iqcf5, Cd84, Kiss1r, Slc13a4, Pdcd2l, A4galt, Arl9, Adgrf4, Or5i1, ZNF627, Serpinb12, Gnat1, Myo1f, Nkain3, Taok2, Bmp4, C11ORF86, C19ORF18, Wnt3a, Mmp10, Fam72a, Gpr15,
Exd1, Cd3d, Smpdl3b, Ormdl1, Nphs2, Or1j1, Btn2a2, Ifitm3, Ckmt2, C16ORF95, Hpgd, Eef1d, Tmprss11d, C15ORF48, Adam30, Comtd1, Slc6a20b, Gprasp3, Sp6, Mpped2, Thbd, C12ORF29, Myl9, Apoa5, Npm3,
Spic

Down-regulated or lower (300):
Actl6a, Adgrf1, Aen, Agap1, Akr1b1, Akr1b10, Ankrd13d, Ankrd39, Ankrd6, Ankrd61, Anks3, Ap1ar, Arl6, Arpc1a, Arpc2, Asb7, Atg12, Atp5if1, Atp5pb, Atxn7l2, Auh, B3gat3, Birc5, Bltp3b, Bpnt2,
Brd7, C19ORF57, C22ORF23, C2ORF42, C3ORF33, C8g, Cadps2, Capn3, Caprin1, Casc3, Ccdc97, Ccndbp1, Cdkl1, Cela2a, Cep295nl, Cept1, Cetn3, Chaf1b, Chrna2, Chst8, Clk2, Cmpk1, Cntln, Col2a1, Col9a1,
Coq8b, Cox6a1, Cpsf4, Cs, Csnk1g2, Cul5, Cyb561d2, Dach1, Dach2, Dcaf8, Dct, Ddx18, Ddx27, Ddx47, Dedd2, Depdc7, Dnaaf5, Dnajb4, Dnajb7, Dnajb8, Dnajc21, Dnttip1, Dph3, Dusp9, E4f1,
Ech1, Edem1, Eef1e1, Efna5, Eid2b, Eif2b4, Eif2s1, Eme1, Eppk1, Evx1, Exoc7, Exosc2, Exosc4, Fabp1, Fabp3, Fam135a, Fam81b, Fcf1, Fdps, Fhad1, Fis1, Fkbp11, Flii, Fndc5, Fpgs,
Fsd2, Fut4, Gas2l1, Gatad1, Gimap4, Gnb3, Golga5, Golgb1, Gpr75, Grb2, Gtf2h2, Gtf3c6, Gucy1b1, Gyg1, Gys1, H2ac15, Haus2, Hdac6, Hlx, Hmgxb3, Hpse2, Hsd17b10, Ift27, Ip6k2, Irf8,
Isg15, Itfg2, Bri3, Kif5c, Klhdc9, Klhl15, Krt14, Krt17, Krt84, Kti12, Lars2, Lbx1, Dld, Lenep, Leng1, Limk2, Lin28b, Lin9, Lmod3, Lmx1b, LOC728763, Lpcat1, Lrrc34, Lrrc8d, Lsm10,
Lsm3, Ltc4s, Ly6g6c, Mageb16, Me2, Med19, Mettl14, Mettl9, Mfn2, Mmp13, MORC2, Morn1, Morn3, Mospd2, Mreg, Mrpl13, Mrpl37, Mrps18b, Mrps23, Mrps28, Msx2, Mybl2, Myh10, Myrip, Nab2,
Nagk, NAT6, Ncoa2, Ndufa7, Nin, Nipsnap2, Nme2, Noxo1, Npb, Nudt18, Onecut2, OR13C8, Ostc, Ostm1, Pak1ip1, Pcyt1b, Pdcd6, Peli1, Pex6, Pigf, Phb1, Pik3ca, Plaat5, Pnpo, Poldip3,
Polr2a, Ppcdc, Ppp1r13b, Ppp1r2, Prkab1, Prok2, Prpf18, Psmb6, Psmd13, Ptbp2, Pts, Purg, Rabepk, Rala, Ramp2, Rasgef1c, Rassf2, Riox2, Rpl30, Rpl35, Rpp14, Rragc, Sar1b, Sars1, Scap,
Sdhb, Septin3, Sgsm3, Shmt1, Sirt4, Slc10a1, Slc25a31, Slc35d2, Slc6a15, Slc7a5, Smu1, Snapc2, Snx10, Snx13, Spcs2, Spef1, Sprr1a, Srebf2, Srp14, Srr, Srsf1, Srxn1, Ssh2, Stard3nl, Stk11,
Stx17, Stxbp2, Sult1c2, Surf4, Synj2bp, Tada2b, Tapt1, Tbc1d23, Tcp11l1, Tesk1, Thoc5, Thsd1, Tlx2, Tm7sf2, Tmco6, Tmed3, Tmem186, Tnfrsf8, Tox4, Traf1, Trim24, Trim39, Trmt1, Trpm5, Ttl,
Txndc12, Ubxn6, Ufsp1, Use1, Usp20, Usp47, Usp9x, Utp18, Veph1, Vma22, Wdfy4, Wdpcp, Wdr46, Wee2, Wls, Wnt8a, Wwp2, Xirp2, Xpr1, Ythdc1, Zfp142, Zfp628, Zfp661, Zfp879, ZNF3

Gene set: nucleus of the inferior collicular brachium, caudal part
